FLVCR2 (Homo sapiens): relations recorded in MSigDB transcription factor motif sets

FLVCR2 has its expression controlled by ARNT; CEBPB; MYC; PAX4; SP1; ZIC2.